Organism: Rattus norvegicus
Source: Enrichr library MoTrPAC 2023 (part 1 of 2)
Set type: genes responding to endurance training in rat tissues
Resource: https://motrpac-data.org/

Genes (4464):
1700001E04Rikl, 9330159F19Rikl, A2m, AABR07000398.1, AABR07001160.1, AABR07001382.1, AABR07001389.1, AABR07001634.1, AABR07001905.2, AABR07001923.1, AABR07002700.1, AABR07002768.1, AABR07004993.1, AABR07005593.1, AABR07005779.5, AABR07005794.1, AABR07005821.1, AABR07005985.2, AABR07006025.1, AABR07006258.1, AABR07006310.1, AABR07006458.1, AABR07006480.1, AABR07007032.1, AABR07007055.1,
AABR07007068.1, AABR07007642.1, AABR07011996.1, AABR07015057.1, AABR07015078.2, AABR07015729.1, AABR07016141.1, AABR07017268.1, AABR07017902.1, AABR07018038.1, AABR07018087.1, AABR07019383.1, AABR07020987.1, AABR07024441.1, AABR07026012.1, AABR07026112.1, AABR07026294.1, AABR07026654.1, AABR07028784.1, AABR07029605.1, AABR07030091.1, AABR07030359.1, AABR07030363.1, AABR07030603.1, AABR07031756.1,
AABR07031756.2, AABR07032338.1, AABR07034428.1, AABR07034739.1, AABR07035218.1, AABR07035470.1, AABR07035780.1, AABR07035839.1, AABR07035946.1, AABR07035955.1, AABR07037436.1, AABR07040840.1, AABR07040887.1, AABR07042514.3, AABR07044414.1, AABR07044442.1, AABR07044631.1, AABR07044711.1, AABR07044980.1, AABR07045431.1, AABR07046778.1, AABR07049755.1, AABR07050646.1, AABR07051450.1, AABR07051611.1,
AABR07052588.1, AABR07053830.1, AABR07054096.1, AABR07054614.1, AABR07055154.1, AABR07055776.1, AABR07056517.1, AABR07058158.1, AABR07058476.1, AABR07058479.1, AABR07059308.1, AABR07060585.1, AABR07060862.1, AABR07060872.1, AABR07061178.1, AABR07062512.1, AABR07065498.1, AABR07065602.1, AABR07066416.1, AABR07066416.2, AABR07066693.1, AABR07067600.1, AABR07068316.1, AABR07069371.1, AABR07070043.1,
AABR07072853.4, AABR07073024.1, Aacs, Aadat, Abca1, Abca3, Abca5, Abca8a, Abcb11, Abcb9, Abcc10, Abcc5, Abcd2, Abcd3, Abcd4, Abce1, Abcg1, Abcg3l1, Abhd1, Abhd12, Abhd15, Abhd17c, Abhd2, Abhd5, Abi3bp,
Ablim3, Abtb1, Abtb2, AC096601.1, AC096809.1, AC098459.1, AC099444.2, AC105662.2, AC106292.2, AC109737.1, AC118957.1, AC119007.5, AC119580.1, AC125248.1, AC131360.1, AC132760.1, AC134204.1, AC134224.1, AC134224.2, AC134224.3, AC141959.1, AC141997.1, AC142181.1, Acaa1a, Acaa2,
Acaca, Acacb, Acad10, Acad11, Acadl, Acadm, Acads, Acadsb, Acadvl, Acap1, Acap2, Acat1, Acer3, Ackr2, Ackr4, Ackr5, Acly, Aco1, Aco2, Acot11, Acot13, Acot2, Acot4, Acot8, Acot9,
Acox1, Acox3, Acp2, Acp5, Acsf2, Acsl1, Acsl4, Acsl5, Acsl6, Acsm5, Acss1, Acss2, Acss3, Acta2, Actn2, Actr1b, Acvr1b, Acvr1c, Acvr2a, Acvrl1, Acy1, Acy3, Acyp1, Acyp2, Adam11,
Adam15, Adam19, Adam33, Adamts1, Adamts10, Adamts12, Adamts14, Adamts15, Adamts3, Adamts4, Adamts5, Adamts9, Adamtsl1, Adamtsl3, Adamtsl4, Adar, Adarb1, Adck5, Adcy10, Adcy4, Adcy6, Adcy9, Adcyap1r1, Adgra2, Adgra3,
Adgrb2, Adgrf5, Adgrg2, Adgrl1, Adgrl2, Adgrl4, Adh6, Adhfe1, Adig, Adipoq, Adissp, Adk, Adora1, Adora2a, Adra1a, Adra1b, Adra2a, Adrb1, Adrb2, Adrb3, Adss1, Adtrp, Aebp1, Aebp2, Afap1l1,
Afg3l2, Afmid, Aga, Agap1, Agap2, Agap3, Agfg2, Agl, Agmo, Ago2, Agpat2, Agpat3, Agpat4, Agtpbp1, Agtr1a, Agtr1b, Agtrap, Agt, Ahcyl1, Ahcyl2, Ahnak, Ahr, Aif1l, Aifm2, Aig1,
Aimp1, Aimp2, Ajuba, Ak2, Ak3, Akap1, Akap7, Akap8l, Akirin1, Akr1c13, Akr1c14, Akr1c19, Akr1c8, Akr1e2, Akt1, Akt2, Alas2, Alb, Alcam, Aldh1a2, Aldh1a3, Aldh3a1, Aldh3b1, Aldh5a1, Aldh6a1,
Aldh7a1, Aldh8a1, Aldh9a1, Aldoa, Aldob, Alg1, Alg10, Alg2, Alg8, Alkbh7, Aloxe3, Alpk1, Alpk2, Als2cl, Alx4, Amd1, Amfr, Amot, Amotl1, Amotl2, Ampd2, Anapc2, Angpt1, Angpt4, Angptl1,
Angptl4, Angptl8, Ankef1, Ankfy1, Ankh, Ankle1, Ankle2, Ankmy1, Ankra2, Ankrd10, Ankrd13c, Ankrd17, Ankrd27, Ankrd33b, Ankrd40, Ankrd44, Ankrd50, Ankrd52, Ankrd6, Ankrd9, Anln, Ano1, Ano2, Anp32a, Antxr1,
Anxa1, Anxa2, Anxa3, Anxa4, Anxa5, Anxa6, Anxa7, Aoc3, Aox1, Aox3, Ap1g2, Ap1s1, Ap2a2, Ap2b1, Ap2m1, Ap3b2, Ap5s1, Apba1, Apbb1, Apcdd1, Apex1, Api5, Aplnr, Aplp2, Apmap,
Apoa1, Apob, Apoc3, Apoe, Apol3l1, Apol9a, Apoo, Apool, Appbp2, Aqp1, Aqp7, Araf, Arap1, Arap3, Arcn1, Arf4, Arf5, Arfgef2, Arfgef3, Arfip2, Arglu1, Arhgap15, Arhgap20, Arhgap24, Arhgap25,
Arhgap29, Arhgap30, Arhgap31, Arhgap32, Arhgap45, Arhgap5, Arhgap9, Arhgdib, Arhgef10, Arhgef12, Arhgef15, Arhgef18, Arhgef2, Arhgef26, Arhgef33, Arhgef37, Arhgef39, Arhgef4, Arhgef5, Arhgef6, Arhgef9, Arid1b, Arid5b, Arih1, Arl4a,
Arl4d, Arl5b, Arl5c, Arl6ip5, Arl8b, Armc2, Armc5, Armc7, Armc9, Armcx4, Arnt2, Arpc3, Arpp21, Arrdc1, Arsa, Arsb, Art2b, Art3, Arxes1, Arxes2, Asah1, Asb8, Ascc2, Ascc3, Asgr2,
Ash2l, Asl, Asns, Aspa, Aspg, Aspn, Aspscr1, Astn2, Atad2, Atad3a, Atf2, Atf5, Atf7, Atl2, Atn1, Atoh8, Atosa, Atp10a, Atp10d, Atp11a, Atp13a1, Atp1a2, Atp1a3, Atp1b2, Atp1b3,
Atp2a2, Atp2a3, Atp2b2, Atp4b, Atp5f1a, Atp5f1b, Atp5f1c, Atp5f1d, Atp5f1e, Atp5if1, Atp5mc3, Atp5me, Atp5mf, Atp5mg, Atp5mk, Atp5mk-ps2, Atp5pb, Atp5pd, Atp5po, Atp6ap2, Atp6v0d1, Atp6v0e1, Atp6v1b2, Atp6v1d, Atp6v1g1,
Atp7a, Atp7b, Atp8a1, Atp8b1, Atp9b, Atrn, Atrnl1, Atrx, Atxn10, Atxn2, Atxn7l1, Atxn7l2, Atxn7l3b, Aurkb, Auts2, Avpr1a, AY172581.19, AY172581.24, AY172581.9, Azin1, B3galnt1, B3galnt2, B3glct, B3gnt5, B3gnt7,
B4galnt1, B4galt5, Baalc, Bach2, Bahd1, Baiap3, Bak1, Bank1, Baz1a, Bbs10, Bbs4, Bcan, Bcap31, Bcar3, Bcat1, Bche, Bckdhb, Bcl11b, Bcl2a1, Bcl6, Bcl6b, Bcl7a, Bclaf3, Bdh1, Bdnf,
Bean1, Bet1, Bex3, Bex5l1, Bgn, Bicc1, Bicd1, Bicd2, Bicdl1, Bin2, Birc3, Bkgd, Blk, Blnk, Bltp3a, Bltp3b, Blvrb, Bmal2, Bmper, Bmpr2, Bnc2, Bnip1, Bnip3, Bnip3l, Boc,
Bola1, Bola3, Bop1, Borcs6, Bpifb5, Bpnt1, Brap, Brca2, Brd7, Brd8, Brix1, Brpf3, Brwd1, Bsn, Bst2, Btaf1, Btbd3, Btla, Btnl9, Btrc, Bub3, Bysl, Bzw1, Bzw2, C13h1orf115,
C15h8orf58, C1galt1, C1h16orf54, C1h19orf12, C1h9orf85, C1qbp, C1ql1, C1qtnf1, C1qtnf5, C1qtnf6, C1qtnf9, C1r, C1rl, C1s, C20h6orf136, C20h6orf89, C2cd2, C3, C4a, C4b, C5ar2, C5h8orf88, C5h9orf152, C6, C6h14orf180,
C7, C7h8orf82, C8h15orf61, C9h6orf132, Ca12, Ca2, Ca3, Ca4, Ca5b, Ca6, Ca8, Cab39, Cabin1, Cables1, Cabp7, Cachd1, Cacna1h, Cacna2d1, Cacul1, Cacybp, Cad, Cadm3, Cald1, Calhm5, Calhm6,
Calm1, Calm2, Calr3, Calr4, Calu, Camk2d, Camk4, Camkk1, Camsap2, Camsap3, Camta1, Camta2, Cant1, Capn1, Capn10, Capn2, Capn5, Capn8, Capn9, Caprin1, Capza1, Capza2, Card10, Card6, Carhsp1,
Carns1, Cars1, Cask, Casp12, Casp3, Casp4, Catsperd, Cav1, Cav2, Cavin1, Cavin2, Cbfa2t3, Cblb, Cbln2, Cbr1, Cbr1l2, Cbs, Cbx7, Ccar2, Ccdc107, Ccdc126, Ccdc141, Ccdc159, Ccdc160, Ccdc170,
Ccdc181, Ccdc22, Ccdc3, Ccdc50, Ccdc8, Ccdc80, Ccdc85a, Ccdc88b, Ccdc88c, Ccdc9, Ccdc92, Ccdc93, Cchcr1, Ccl11, Ccl21, Ccn1, Ccn2, Ccn3, Ccnc, Ccnd2, Ccne2, Ccni, Ccnjl, Ccnyl1, Ccp110,
Ccpg1, Ccr10, Ccr6, Ccr7, Cct3, Cct6a, Cd14, Cd151, Cd164, Cd180, Cd19, Cd2, Cd22, Cd226, Cd24, Cd247, Cd27, Cd274, Cd300e, Cd300lg, Cd302, Cd34, Cd36l1, Cd37, Cd38,
Cd3d, Cd3e, Cd3g, Cd40, Cd48, Cd5, Cd6, Cd68, Cd72, Cd74, Cd79b, Cd81, Cd83, Cd8a, Cd8b, Cd9, Cd93, Cd96, Cdadc1, Cdc25a, Cdc25c, Cdc27, Cdc37l1, Cdc42bpb, Cdc42bpg,
Cdc42ep1, Cdc42se1, Cdc50a, Cdca7, Cdh1, Cdh11, Cdh13, Cdh23, Cdh24, Cdh4, Cdh5, Cdh6, Cdh8, Cdhr2, Cdhr5, Cdk10, Cdk11b, Cdk19, Cdk2ap1, Cdk5rap3, Cdk6, Cdkl4, Cdkn1a, Cdkn1b, Cdkn1c,
Cdkn2b, Cdkn2c, Cdnf, Cdo1, Cdon, Cdv3l1, Ceacam16, Cebpa, Cebpg, Cebpz, Celf2, Cemip2, Cenpf, Cenph, Cenpv, Cep104, Cep170b, Cep85l, Cep89, Cerk, Cers5, Cers6, Ces1c, Ces1d, Ces2,
Ces2b, Ces2g, Cfap100, Cfap36, Cfap53, Cfap70, Cfap95, Cfb, Cfd, Cfh, Cfl2, Cflar, Cgnl1, Cgref1, Cgrrf1, Chad, Chchd10, Chchd2l2, Chchd2l3, Chchd3, Chchd4, Chchd6, Chdh, Chgb, Chi3l1,
Chka, Chkb, Ckb, Chmp1a, Chn1, Chodl, Chordc1, Chp1, Chp2, Chpt1, Chrd, Chrdl1, Chrna2, Chrna3, Chrnb4, Chst11, Chst12, Chst13, Chtf8, Chuk, Ciapin1, Cib1, Cib2, Cidea, Cidec, Ciita,
Cilk1, Cilp2, Cirbp, Cisd1, Cish, Cit, Cited1, Ciz1, Ckap2, Ckap2l, Ckmt1, Clca4, Clcf1, Clcn2, Clcn4, Clcnkb, Cldn1, Cldn22, Cldn5, Cldn7, Clec3b, Clic1, Clic2, Clic4, Clic5,
Clint1, Clk3, Clmb, Clmp, Clns1a, Clock, Clpb, Clpx, Clstn2, Clstn3, Clu, Clybl, Cma1, Cmpk1, Cmpk2, Cmtm6, Cmtr1, Cmya5, Cndp2, Cnih1, Cnih2, Cnn1, Cnn3, Cnnm2, Cnot6l,
Cnp, Cnpy3, Cnr2, Cnst, Cntn4, Cntnap1, Cntrl, Coa5, Cog2, Cog7, Col11a2, Col12a1, Col14a1, Col15a1, Col16a1, Col18a1, Col1a1, Col1a2, Col20a1, Col3a1, Col4a1, Col4a2, Col4a3, Col4a4, Col4a5,
Col5a2, Col5a3, Col6a1, Col6a2, Col6a5, Col8a2, Colec11, Colec12, Commd9, Comt, Cops2, Cops3, Cops4, Coq10a, Coq4, Coq5, Coq7, Coq8a, Coq9, Coro1a, Coro1b, Coro6, Cox10, Cox11, Cox17,
Cox4i1, Cox5a, Cox5b, Cox6a1, Cox6b1, Cox6c, Cox7a2-ps2, Cox7b, Cox7c, Cox8a, Cox8b, Coxfa4, Cp, Cpa3, Cpd, Cpeb4, Cplx2, Cpne3, Cpne8, Cpped1, Cpsf2, Cpsf6, Cpt1a, Cpt1b, Cpt2,
Cpxm1, Cpxm2, Cr1l, Cr2, Cracr2b, Crat, Cat, Crb3, Creb3l2, Crim1, Crip2, Crispld2, Crk, Crlf1, Crls1, Crmp1, Crot, Crppa, Crtac1, Crtap, Crtc1, Crtc3, Cryba4, Crybb1, Crybg3, Cryz,
Cs, Csad, Csdc2, Csde1, Csf2rb, Csf3r, Csnk1a1, Csnk1d, Csnk1e, Cspg4, Cspg4b, Cspp1, Csrnp2, Csrp1, Csrp2, Cst3, Cstb, Ctbp2, Ctc1, Ctf1, Ctif, Ctnna1, Ctnnd1, Ctps1, Ctps2,
Ctsa, Ctsd, Ctse, Ctsf, Ctsl, Ctss, Ctsw, Ctsz, Cttn, Ctu1, Cubn, Cul2, Cul3, Cul5, Cux2, Cuzd1, Cx3cl1, Cxcl12, Cxcl13, Cxcl14, Cxcl17, Cxcl9, Cxcr4, Cxcr5, Cxxc1,
Cxxc4, Cyb561, Cyb561a3, Cyb561d1, Cyb5r3, Cybrd1, Cyc1, Cycs, Cycs-ps9, Cygb, Cyp11a1, Cyp11b3, Cyp20a1, Cyp26b1, Cyp27a1, Cyp2b1, Cyp2d4, Cyp2e1, Cyp2s1, Cyp2t1, Cyp4b1, Cyp4f17, Cyp4f39, Cyp4f5, Cyp4f6,
Cyp4v3, Cyp51, Cys1, Cyth1, Cytip, Cyyr1, Dab1, Dab2, Dact2, Dagla, Dapk1, Dapk2, Dapp1, Dazap2, Dbh, Dbi, Dbnl, Dbp, Dbt, Dcaf12l1, Dcaf7, Dcakd, Dclk1, Dclk2, Dclre1c,
Dcps, Dcst1, Dctn1, Dcun1d1, Dcun1d3, Ddah1, Ddhd1, Ddhd2, Ddo, Ddr1, Ddx11, Ddx39b, Ddx3x, Ddx5, Ddx52, Ddx54, Ddx60, Decr1, Decr2, Dennd1a, Dennd1c, Dennd2c, Dennd2d, Dennd5a, Dexi,
Dgat1, Dgat2, Dgcr6, Dgka, Dgkb, Dgke, Dgki, Dgkk, Dgkq, Dgkz, Dhcr24, Dhcr7, Dhdds, Dhodh, Dhrs11, Dhrs4, Dhrs9, Dhtkd1, Dhx29, Dhx34, Dhx36, Dhx58, Dhx9, Diablo, Dipk1a,
Dipk2a, Dipk2b, Diras2, Disp1, Dkk2, Dkk3, Dlat, Dlat-ps1, Dld, Dleu7, Dlg1, Dlgap1, Dll4, Dlst, Dmac2l, Dmp1, Dmpk, Dmrt2, Dnaaf9, Dnah1, Dnaja1, Dnaja2, Dnaja4, Dnajb2, Dnajb4,
Dnajb6, Dnajc13, Dnajc18, Dnajc19, Dnajc25, Dnajc28, Dnajc8, Dnase1l3, Dnhd1, Dnm1l, Dnm2, Dnm3, Dnmt3a, Doc2g, Dock2, Dock9, Dok1, Dok4, Dot1l, Dpep1, Dpm1, Dpp7, Dpp8, Dpp9, Dpt,
Dpy19l3, Dpyd, Dsg2, Dstn, Dtna, Dtx2, Dtx3, Dtx4, Duox1, Dusp10, Dusp22, Dusp23, Dusp3, Dusp4, Dusp5, Dvl1, Dync1i1, Dync2li1, Dynlt1, Dynlt3, Ebf1, Ebf2, Ebi3, Ebp, Ebpl,
Ece1, Ecel1, Ech1, Echdc1, Echdc2, Echdc3, Eci1, Eci2, Ecm2, Ecpas, Ecrg4, Ecsit, Eef1a1, Eef1a1l1, Eef1a2, Eef2k, Eefsec, Eeig2, Eepd1, Efemp2, Efna5, Efnb1, Efr3a, Efs, Egfl6,
Egln1, Egln2, Egln3, Egr3, Ehd1, Ehd2, Ehhadh, Lbp, Ei24, Eif1a, Eif1ax, Eif2ak1, Eif2b5, Eif2s1, Eif2s2, Eif3j, Eif4a1, Eif4a2, Eif4e, Eif4e2, Eif4e3, Eif4ebp1, Eif4ebp2, Eif4g2, Eif5, Eif5a,
Eif5b, Elapor2, Elfn2, Elk4, Elmo2, Eln, Eloc, Elovl5, Elovl6, Elp1, Emb, Emc4, Emc6, Emc8, Emg1, Emilin2, Emp1, Emp2, Emp3, En1, Enc1, Endod1, Endog, Eno1, Eno1-ps1,
Eno1-ps20, Eno1-ps6, Enoph1, Enox1, Enpep, Enpp1, Enpp2, Enpp3, Enpp5, Entpd3, Entpd4, Entrep3, Eogt, Eola1, Epas1, Hlf, Epb41, Epb41l1, Epb41l2, Epha1, Ephb6, Ephx2, Epm2aip1, Epn1, Eprs1, Erap1,
Erbb3, Erbb4, Erbin, Erc1, Ercc3, Ercc5, Erg, Ergic3, Ermard, Erp44, Esam, Esco1, Esf1, Esr1, Esrp1, Esrra, Esrrb, Esrrg, Esyt1, Etf1, Etfa, Etfb, Etfbkmt, Etfdh, Etfrf1,
Ethe1, Etnk2, Ets1, Ets2, Etv1, Etv5, Eva1b, Evc, Evc2, Evi2a, Evi2b, Evi5, Evl, Evpl, Exoc3l1, Exosc6, Ext1, Eya2, F11r, F13a1, F2r, F2rl1, F3, Fabp3, Fabp4,
Fabp5, Fabp6, Fads1, Fads3, Fads6, Fah, Fahd1, Fam107a, Fam13a, Fam149a, Fam151a, Fam162a, Fam163a, Fam163b, Fam167a, Fam169b, Fam174b, Fam177a1, Fam187b, Fam193b, Fam20a, Fam219a, Fam219b, Fam221a, Fam222b,
Fam241a, Fam3a, Fam3c, Fam43a, Fam53b, Fam78a, Fam89a, Fam91a1, Fam98a, Fam98c, Far2, Fas, Fasn, Fat1, Fbf1, Fbl, Fbln1, Fbln2, Fbn1, Fbp2, Fbxl12, Fbxl16, Fbxo11, Fbxo30, Fbxo31,
Fbxo32, Fbxo44, Fbxo7, Fbxw4, Fcer1g, Fcgbp, Fcgr2b, Fcgr3a, Fcgrt, Fcho1, Fcmr, Fcna, Fcrla, Fdxr, Ar, Fem1a, Fem1c, Fermt1, Fermt2, Fermt3, Ffar2, Ffar4, Fgd2, Fgd4, Fgd5, Fgf1,
Fgf16, Fgf18, Fgf7, Fgfr1, Fgfr2, Fgfrl1, Fggy, Fgl2, Fgr, Fh, Fhip2b, Fhl1, Fhod1, Fhod3, Fibin, Ficd, Filip1, Filip1l, Fitm2, Fjx1, Fkbp10, Fkbp11, Fkbp3, Fkbp4, Flacc1,
Flad1, Flcn, Flna, Flnc, Flot1, Flrt2, Flt1, Flywch2, Fmc1, Fmn1, Fmnl3, Fmo1, Fmo2, Fmod, Fmr1, Fn1, Fnbp1l, Fndc1, Fndc3a, Fndc3b, Fndc5, Fnip2, Fnta, Pfas, Fosb, Fosl1,
Foxc1, Foxd1, Foxd2, Foxn2, Foxo1, Foxp2, Foxs1, Fpgs, Frem1, Frem2, Frmd6, Frmd8, Frmpd1, Fry, Fsd1, Fst, Fstl1, Fstl5, Fth1, Ftl1, Fuca1, Fuca2, Fundc2b, Fuom, Fut8,
Fxn, Fxr1, Fxyd1, Fxyd5, Fxyd6, Fxyd7, Fyco1, Fzd2, Fzd4, Fzd6, Fzd7, Fzd9, G0s2, G2, G3bp1, Gaa, Gab2, Gabbr1, Gabrr2, Gadd45a, Galc, Gale, Galk1l1, Galm, Galnt1,
Galnt16, Galnt18, Galnt2, Galnt6, Galnt7, Galt, Gar1, Garem2, Garnl3, Garre1, Gas6, Gask1b, Gatb, Gatd3a, Gba1, Gba2, Gbe1, Gbp2, Gbp4, Gbp6, Gbx2, Gcgr, Gchfr, Gcsam, Gda,
Gdap1l1, Gdap2, Gde1, Gdf10, Gdf5, Gdi2, Gfap, Gfm1, Gfod1, Gfpt1, Gfpt2, Ggct, Ggnbp1, Ggt7, Ggta1, Ghitm, Ghr, Gid4, Gimap5, Gimap7, Gimap9, Giot1, Gipc2, Gipc3, Gipr,
Girdinl1, Gja5, Gjc1, Gjc2, Gk, Gk5, Glb1, Glcci1, Gle1, Glg1, Gli1, Gli2, Gli3, Glis2, Glrx3, Gls2, Gls, Glt8d1, Gltp, Glud1, Glul, Glyctk, Gmds, Gml, Gmppa, Gmpr,
Gmps, Gna11, Gna12, Gna14, Gna15, Gnai1, Gnao1, Gnas, Gnb2, Gng10, Gng11, Gnpat, Gnpda1, Gns, Golga7, Golph3, Golph3l, Got1, Gpam, Gpank1, Gpat4, Gpatch2, Gpatch8, Gpbp1, Gpbp1l1,
Gpc1, Gpc3, Gpc4, Gpc6, Gpd1, Gpd2, Gphn, Gpi, Gpihbp1, Gpld1, Gpm6a, Gpn3, Gpnmb, Gpr108, Gpr132, Gpr137b, Gpr146, Gpr151, Gpr155, Gpr157, Gpr174, Gpr18, Gpr180, Gpr50, Gpr55,
Gpr83, Gpr88, Gprc5b, Gprin3, Gps1, Gpt, Gpx1, Gpx3, Gpx8, Gramd1a, Grap2, Grb10, Grcc10, Greb1, Grem2, Gria3, Gria4, Grifin, Grina, Grip2, Grk5, Grn, Grtp1, Gsdmd, Gsn,
Gspt1, Gsr, Gsta1, Gsta4, Gstm3, Gstp1, Gstt1, Gstt2, Gstt3, Gstz1, Gtf2f1, Gtf3c2, Gtf3c3, Gtf3c5, Gtpbp4, Gtse1, Gucd1, Gucy2f, Guf1, Gulp1, Gvin1, Gypc, Gys1, Gys2, H2AFX,
H2aj, H2bc21, H3f3c, Habp4, Hacd1, Hacd2, Hacd3, Hacl1, Hadh, Hadha, Hadhb, Hagh, Hamp, Hao2, Hapln4, Hars1, Haus7, Haus8l2, Hba-a2, Hbb-b1, Hcar1, Hcar2, Hccs, Hcls1, Hcrtr2,
Hdac1, Hdac2, Hdac5, Hddc3, Hdgfl2, Hdhd5, Heatr3, Heatr4, Heatr9, Hebp2, Heca, Hectd1, Hectd4, Heg1, Helb, Herc4, Herpud1, Herpud2, Hes6, Hexa, Hexb, Hey2, Heyl, Hhip, Hiat1-ps1,
Hibadh, Hibch, Hic1, Hid1, Higd1a, Hilpda, Hils1, Hipk2, Hipk3, Hivep1, Hivep3, Hk2, Hk3, Hlx, Hmces, Hmcn1, Hmgb3, Hmgcl, Hmgcs2, Hmgn2-ps4, Hmgn3, Hmox1, Hmx3, Hnf4g, Hnrnpa2b1,
Hnrnpa3, Hnrnpab, Hnrnpc, Hnrnpk, Hnrnpll, Hoga1, Homer2, Hoxa3, Hoxa4, Hoxa5, Hoxa6, Hoxa7, Hoxb2, Hoxb4, Hoxb5, Hoxb7, Hoxc6, Hoxc8, Hoxc9, Hp1bp3, Hpcal1, Hpd, Hpdl, Hpgds, Hprt1,
Hpse, Hr, Hras, Hrct1, Hrh3, Hs6st1, Hsc70-ps1, Hsc70-ps2, Hsd11b2, Hsd17b10, Hsd17b11, Hsd17b12, Hsd17b4, Hsd3b7, Hsdl2, Hsh2d, Hsp90aa1, Hsp90ab1, Hspa12b, Hspa1b, Hspa2, Hspa4, Hspa4l, Hspa5, Hspa8,
Hspa8-ps22, Hspa9, Hspd1, Hspg2, Hsph1, Htatip2, Htra1, Htra2, Hus1, Hvcn1, Hycc1, Hycc2, Icos, Icoslg, Id4, Idh1, Idh2, Idh3a, Idh3b, Idh3g, Idi1, Ids, Iffo1, Ifgga2l1, Ifi27,
Ifi27l2a, Ifi35, Ifi44, Ifit2, Ifit3, Ifitm3, Ifnar1, Ifnar2, Ifngr2, Ifrd1, Ift140, Ift80, Iftap, Igf1, Igf2, Igfals, Igfbp3, Igfbp4, Igfbp5, Igfbp6, Igfbp7, Igh-6, Ighg1, IGHM, Igsf10,
Igsf11, Igsf9b, Igtp, Ikbke, Ikzf1, Ikzf3, Ikzf4, Il10rb, Il16, Il17re, Il18, Il1rap, Il1rn, Il21r, Il22ra2, Il27ra, Il2ra, Il2rg, Il33, Il4r, Il7r, Ilf3, Immt, Impa2, Inafm1,
Inha, Inhca, Inka2, Inmt, Inpp1, Inpp4b, Inpp5a, Inpp5f, Inpp5j, Insig1, Insr, Ints3, Ints4, Ipo4, Ipo5, Ipo7, Iqgap2, Iqsec1, Iqsec3, Iqub, Irak3, Irf1, Irf2bpl, Irf3, Irf4,
Irf6, Irf7, Irf8, Irf9, Irgm, Irs1, Irs3, Isca1, Isg15, Islr, Isoc2a, Isoc2b, Itch, Itga10, Itga4, Itga6, Itga7, Itga9, Itgal, Itgam, Itgav, Itgb2, Itgb4, Itgb7, Itgbl1,
Itih5, Itk, Itm2a, Itm2b, Itpk1, Itpkb, Itpr1, Itpr2, Itpr3, Itprid2, Itpripl2, Ivns1abp, Jade2, Jag1, Jag2, Jak2, Jak3, Jam2, Jcad, Jchain, Jmjd1c, Jmjd4, Jmjd7, Jmjd8, Josd1,
Jph2, Jph3, Jund, Kank1, Kat2a, Kcmf1, Kcna5, Kcnb1, Kcnc2, Kcnc3, Kcnd3, Kcne2, Kcnf1, Kcng2, Kcnh2, Rerg, Kcnip4, Kcnj11, Kcnj8, Kcnj9, Kcnn2, Kcnn4, Kcnt1, Kctd5, Kctd6, Kctd9,
Kdelr1, Kdelr2, Kdm4a, Kdm5c, Kdm7a, Kgd4, Khnyn, Kiaa0319l, Kiaa1191, Kiaa1328, Kiaa2012, Kidins220, Kif1a, Kif1c, Kif20a, Kif20b, Kif21b, Kif26a, Kif3c, Kif5c, Kifbp, Kifc2, Kitlg, Kl, Klb,
Klc4, Klf10, Klf15, Klf4, Klf5, Klhdc2, Klhdc7a, Klhdc8a, Klhdc8b, Klhl2, Klhl24, Klhl35, Klhl40, Klhl6, Klhl9, Klkb1, Klrk1, Kpna3, Kpna4, Krcc1, Krt18, Krt7, Krt71, Krt79, Krt8,
Kyat3, Kynu, L2hgdh, L3mbtl2, L3mbtl3, Lactb2, Lama2, Lama4, Lamb3, Lamc1, Lamc3, Lamp1, Lamp2, Lamtor1l1, Laptm4a, Larp1b, Larp1bl, Larp6, Lat, Lax1, Lck, Ldaf1, Ldb3, Ldha, Ldhal1,
Ldhb, Lef1, Leng8, Lep, Leprot, Letm1, Letmd1, Lfng, Lgals1, Lgals12, Lgals3, Lgals3bp, Lgals8, Lgalsl, Lgr6, Lhfpl6, Lig1, Lilrb3, Limd2, Limk1, Lims2, Lingo3, Lipe, Lipg, Llgl1,
Lman2l, Lmbr1, Limd1, Lmf2, Lmo2, Lmo7, Lmod1, Lnx1, LOC100360087, LOC100361008, LOC100363289, LOC100911581, LOC100912564, LOC102548286, LOC102549408, LOC102550036, LOC102553138, LOC102555377, LOC103689964, LOC103694506, LOC103694879, LOC108348048, LOC108350566, LOC108351137, LOC120098270

Gene list: T60-Adrenal Consensus
